Organism: Homo sapiens
Source: ChIP-Atlas target genes
Method: ChIP-seq peaks within 1 kb of the transcription start site, averaged over public experiments; at most 1,000 genes are listed

Genes ranked by mean peak score (202):
PLPP5, CYP4V2, OAT, ERCC2, NALCN, ZNF778, TXLNA, TMEM115, ZBTB22, NPR3, RUFY3, H2BC12L, CLK2, NAGA, ETNK1, ZNF57, KRTAP19-2, TCF25, RELCH, PIGN, HES1, RAB37, ZNF529, RASGEF1A, SIRT2,
NFKBIB, TIMM44, DDHD1, TMCC2, DPYSL3, MCPH1, SCARB1, PRRC2A, OTOP2, USPL1, LRRC34, CERCAM, SESN3, STRADA, POLR2J3, ZNF527, ZNF571, ZNF540, RPS6KA2, ZNF829, ZNF568, PDPN, LOXL1, KRT27, LURAP1,
CCDC178, DLD, ZCRB1, PPHLN1, ATP6V1C1, TCHP, MVP, ATOX1, FKBP5, MEGF10, TEX19, BDNF, PNPLA8, FHL3, PAK3, ARFGEF2, AAR2, PMS1, ORMDL1, GAGE8, GAGE2E, GAGE2D, GAGE13, CFAP36, MSL3,
TASOR, DTD2, ZNF383, PHIP, RNF144A, ZNF566, ZNF773, COL6A1, ETNPPL, PKM, TMEM98, MCMBP, KDM8, ZNF233, SERINC1, PKIB, KIF23, ATXN7L2, ZFP30, CYP4F11, ZNF260, HRH2, SPIDR, SPDYE14, SPDYE10,
LIMS1, SPRING1, RNFT2, TBC1D30, TSKU, CATSPERG, HROB, GGT5, NFYC, SNX8, PPIA, PGM2L1, MEA1, KLHDC3, RPL26L1, PACS1, ACTN2, BRWD1, RAB5B, MRPL44, NDUFA2, IK, TMEM248, CYB5R4, RPS3A,
ZNF850, AUNIP, MC5R, IREB2, GOLIM4, ZNF12, UBE2QL1, LOC101928841, NRG2, RIPOR2, STAT6, PEX3, ADAT2, PCSK1N, DDX3X, KANSL2, ZNF71, MED25, NINJ2, FGGY, TARS3, TRDMT1, WASF2, B3GNT2, PSMD7,
ACTA2, NDUFS3, KBTBD4, DLGAP3, KLHL27, LAMTOR5, RSPH4A, CCDC187, COMMD1, CCT4, TMEM242, RAB7B, IGDCC4, NME1-NME2, NME1, FREM1, ZNF181, SYNCRIP, SLC25A53, NFKBID, TSEN54, CASKIN2, RASGRF2, KGD4, FUCA2,
CDC73, CADM4, FITM2, RABGAP1L, ZYG11B, PTPRU, KLHL32, CNIH3, ZZEF1, FOXK1, CYB5D2, LETM2, DRC8, ASGR2, ZNF232, CFAP43, ZNF790, SAMD4B, MAN2C1, NRSN2, NDUFB2, DLL3, CIC, CDK7, SPOP,
PAIP2, PCGF3

Factor: ZNF585B (zinc finger protein 585B)
